TG(18:3(6Z,9Z,12Z)/22:2(13Z,16Z)/18:4(6Z,9Z,12Z,15Z))
Homo sapiens, Harmonizome dataset HMDB Metabolites of Enzymes

Link: http://www.hmdb.ca/metabolites/HMDB53133
Set type: metabolite
Association: protein-metabolite associations by manual literature curation
Measurement: association by literature curation

Genes (34):
- APOA1 (apolipoprotein A1)
- APOA4 (apolipoprotein A4)
- APOA5 (apolipoprotein A5)
- APOB (apolipoprotein B)
- APOC3 (apolipoprotein C3)
- APOE (apolipoprotein E)
- CD36 (CD36 molecule (CD36 blood group))
- CEL (carboxyl ester lipase)
- CES1 (carboxylesterase 1)
- CETP (cholesteryl ester transfer protein)
- CPT1A (carnitine palmitoyltransferase 1A)
- CPT1B (carnitine palmitoyltransferase 1B)
- CPT2 (carnitine palmitoyltransferase 2)
- DGAT1 (diacylglycerol O-acyltransferase 1)
- DGAT2 (diacylglycerol O-acyltransferase 2)
- LIPA (lipase A, lysosomal acid type)
- LIPC (lipase C, hepatic type)
- LIPE (lipase E, hormone sensitive type)
- LIPF (lipase F, gastric type)
- LIPG (lipase G, endothelial type)
- LPL (lipoprotein lipase)
- MGLL (monoglyceride lipase)
- MOGAT1 (monoacylglycerol O-acyltransferase 1)
- MOGAT2 (monoacylglycerol O-acyltransferase 2)
- MOGAT3 (monoacylglycerol O-acyltransferase 3)
- MTTP (microsomal triglyceride transfer protein)
- P4HB (prolyl 4-hydroxylase subunit beta)
- PLB1 (phospholipase B1)
- PNLIP (pancreatic lipase)
- PNLIPRP1 (pancreatic lipase related protein 1)
- PNLIPRP2 (pancreatic lipase related protein 2 (gene/pseudogene))
- PNPLA3 (patatin like domain 3, 1-acylglycerol-3-phosphate O-acyltransferase)
- PNPLA4 (patatin like domain 4, phospholipase and triacylglycerol lipase)
- SLC27A1 (solute carrier family 27 member 1)
